Organism: Homo sapiens
Source: Harmonizome dataset Phosphosite Textmining Biological Term Annotations
Set type: biological term
Association: protein-biological term associations by occurrence of biological term in abstracts of publications describing phosphosite on protein
Measurement: association by text-mining

Genes (144):
GABRG2, NCAPG, ADRB1, ARHGDIA, PLK1, PARD3, EXOC7, HSPB1, EIF4EBP1, CORO1A, CHEK1, NIFK, PXN, LIMK1, AKT1, CUEDC2, PDCL, MAPK3, FYN, FBXW8, LAT, ATXN3, CAD, POLR2A, TAB1,
ESPL1, RB1, NCAPH, TELO2, FXYD1, GAB2, CFL1, AKT1S1, BAD, MAP3K8, H2AX, CDKN1B, ITGB2, IGF2BP3, SMARCD3, DAPP1, RELA, NEDD1, EIF2S1, MAP3K7, RXRA, BCL10, MTOR, RBBP8, MYL9,
KALRN, SGK1, GSK3A, IRS1, PRKAA1, EPRS1, PKD1, RPL13A, NABP2, AATF, TIAM1, PPP2R5B, KAT6A, DNM1L, FOXO3, AURKB, LCP2, MAPT, PHF8, TSC1, MAP2K1, AURKA, STK24, MCM7, GSK3B,
MAPK1, ATM, CDK2, SMN1, PA2G4, IKBKB, EPAS1, COPS6, PPP1R3A, IGF2BP1, NFKB1, MYL12B, PTPRA, KATNA1, CDK1, TP53, NOTCH1, RPS6KB1, YWHAZ, CHEK2, LMNA, PTK2, CENPU, NDRG1, CAMK2A,
BRIP1, MAPK14, STIM1, AR, NFKBIA, CDCA8, PPP1R2, NONO, CALM1, ARID4A, BRAF, CENPT, WAS, NCAPD3, ULK3, PDCD4, MAGEA11, NR3C1, IRF3, PRKAA2, PSEN1, PAK1, H3C1, STAT3, CTNNB1,
DAB2IP, EEF2, RUNX1, ITGA4, URI1, TTI1, WWC1, CYP19A1, RPS6, SRC, MCM3, LATS2, STAG2, GMNN, PRKD1, HDAC6, ATR, GJA1, RAD9A

Set: multiprotein-complexes
